CI-966
Homo sapiens, Probes & Drugs

Targets (10):
- ALOX15 (arachidonate 15-lipoxygenase): biochemical pActivity 4.8
- CYP2C9 (cytochrome P450 family 2 subfamily C member 9): biochemical pActivity 5.6
- CYP3A4 (cytochrome P450 family 3 subfamily A member 4): biochemical pActivity 4.4
- KMT2A (lysine methyltransferase 2A): biochemical pActivity 4.4
- LEF: biochemical pActivity 4.9
- MEN1 (menin 1): biochemical pActivity 4.4
- SCN1A (sodium voltage-gated channel alpha subunit 1): biochemical pActivity 5.0
- SCN2A (sodium voltage-gated channel alpha subunit 2): biochemical pActivity 5.0
- SCN3A (sodium voltage-gated channel alpha subunit 3): biochemical pActivity 5.0
- SLC6A1 (solute carrier family 6 member 1): inhibitor; biochemical pActivity 6.6
